neurotransmitter receptor cycle
Homo sapiens, Gene Ontology annotations

The process during which neurotransmitter receptors, anchored in some region of the synaptic membrane, are recycled via the endosome. This cycle includes release from anchoring, diffusion in the synaptic membrane to an endocytic region, endocytosis, transport to the endosome, recycling in the endosome, transport back the synaptic membrane and subsequent anchoring (trapping).

Identifier: GO:0099627
Parent terms: is a neurotransmitter receptor transport
Child terms with annotated genes: postsynaptic neurotransmitter receptor cycle (4)
Aspect: biological process
Evidence codes: IEA electronic annotation; ISS sequence or structural similarity

Genes annotated directly (1):
- NSG1 (neuronal vesicle trafficking associated 1): involved in, ISS; IEA

Further genes annotated to more specific terms (3):
NSG2, AKAP5, CALY
